Zfp62
Mus musculus, miEAA, miRTarBase mature

microRNAs (4):
mmu-miR-17-5p, mmu-miR-181a-5p, mmu-miR-376b-3p, mmu-miR-664-3p
